negative regulation of synaptic transmission (GO:0050805)
Caenorhabditis elegans, WormEnrichr library Coexpression Predicted GO Biological Process 2018

Set type: genes predicted for the term from their co-expression with genes already linked to it

Genes (200):
aat-5, abts-3, acr-12, acr-2, acy-1, acy-2, aex-3, aex-6, amt-3, avr-14, B0198.3, bug-1, cab-1, cal-4, camt-1, cat-1, ccb-1, cdk-14, cdka-1, cdkl-1, ceh-24, cfi-1, cha-1, che-12, cho-1,
cka-2, ckk-1, ckr-2, clip-1, cmk-1, cpna-4, cpna-5, cwp-5, daf-37, daf-5, dgk-1, dop-1, dop-2, dop-3, dop-5, dyc-1, dyn-1, eat-4, egl-10, egl-19, egl-2, egl-21, egl-3, egl-36, egl-47,
egl-8, exc-7, F10E7.9, F21D12.3, F54C9.7, feh-1, flp-1, flp-18, flp-9, frm-3, gar-1, gar-2, gar-3, gbb-1, gbb-2, glc-3, glr-1, glr-3, glr-5, gnrr-4, gpa-2, gpa-3, gpa-7, gpcp-1, grk-2,
hif-1, hlh-30, ida-1, irk-1, jnk-1, jph-1, K09E9.4, kcc-2, kcnl-2, kin-1, kin-2, kin-29, klu-1, kvs-1, lad-2, lgc-38, lgc-39, lgc-4, lgc-41, lgc-46, lgc-50, lgc-56, lgc-57, lgc-58, lin-14,
lin-2, lite-1, lron-14, M03C11.1, madd-4, marc-5, mec-1, mec-18, mec-4, mec-7, mec-9, mgl-2, mgl-3, mod-1, nca-2, ncx-4, nlp-1, nlp-14, npr-16, npr-18, npr-27, npr-3, olrn-1, pde-1, pde-3,
pde-4, pdfr-1, plc-1, ptl-1, ptp-3, qui-1, rab-3, rbf-1, rga-6, rgs-3, rimb-1, sad-1, saeg-1, sbt-1, scd-2, sem-4, ser-2, ser-7, slo-1, slo-2, snet-1, sng-1, snn-1, snt-1, snt-3,
snt-4, snt-7, sol-1, sta-1, syd-1, tag-180, tax-6, tbc-16, tbc-18, tbc-8, tmc-1, tom-1, tpa-1, trk-1, trp-1, trp-2, twk-17, twk-29, twk-39, twk-43, twnk-1, tyra-3, ubc-17, ubc-21, unc-10,
unc-103, unc-104, unc-13, unc-14, unc-17, unc-18, unc-2, unc-25, unc-31, unc-36, unc-41, unc-43, unc-47, unc-49, unc-58, unc-64, unc-7, unc-73, unc-77, unc-79, unc-8, unc-80, unc-9, zag-1, zfh-2
